# positive regulation of testosterone secretion

Organism: Sus scrofa
Source: Gene Ontology annotations
Aspect: biological process
Evidence codes: IDA direct assay

Any process that activates or increases the frequency, rate or extent of testosterone secretion.

Genes annotated directly (1):
- NMB (neuromedin B): involved in, IDA PMID:29632025

Identifier: GO:2000845
Parent terms: is a positive regulation of lipid transport; is a positive regulation of hormone secretion; is a regulation of testosterone secretion
Regulates: positively regulates testosterone secretion
